Negative Regulation of Reactive Oxygen Species Metabolic Process (GO:2000378)
Homo sapiens, Enrichr library GO Biological Process 2026

Set type: genes annotated to a Gene Ontology biological process
Resource: http://www.geneontology.org/

Genes (20):
ABCB7 ABCD1 ABCD2 BRCA1 HDAC6 HIF1A INS MMP3 PAGE4 PARK7 PAX2 PINK1 PLIN5 PPARA PRKN SIRT2 SIRT5 SLC18A2 TFAP2A TRAP1
